Curated gene-disease associations, DisGeNET
Organism: Homo sapiens

Bruck syndrome 2: PLOD2, FKBP10
Brugada Syndrome 2: GPD1L
Brugada Syndrome 3: CACNA1C
Brugada Syndrome 4: CACNB2
Brugada Syndrome 5: SCN1B
Brugada Syndrome 6: KCNE3
Brugada Syndrome 7: SCN3B
Brugada Syndrome 8: HCN4
Brunner Syndrome: MAOA
Budd-Chiari Syndrome: F5, JAK2
Bulbar palsy: SLC52A3
Bulbo-Spinal Atrophy, X-Linked: AR
Bulbospinal neuronopathy, X-linked recessive: AR
Bulbous nose: PQBP1
Bull's eye macular dystrophy: PROM1
Bulla: ADAM17
Bullous pemphigoid: HLA-DQB1, HLA-DRB1, CXCL8
Bundle-Branch Block: SCN5A
Burn-Mckeown syndrome: TXNL4A, POLR1A
Burnett Schwartz Berberian syndrome: LRP1
Buruli Ulcer: SLC11A1
Butterfly-shaped pigmentary macular dystrophy: CTNNA1, PRPH2, OTX2
Butyrylcholinesterase deficiency: BCHE
C1q DEFICIENCY: C1QB, C1QC, C1QA
C9 Deficiency: C9
CADASIL Syndrome: NOTCH3, HTRA1
CADASILM: NOTCH3, HTRA1
CAMFAK syndrome: ERCC1, ERCC2, ERCC5
CAMPOMELIC DYSPLASIA: SOX9
CAMPTODACTYLY-ARTHROPATHY-COXA VARA-PERICARDITIS SYNDROME: PRG4
CANDIDIASIS, FAMILIAL, 5: IL17RA
CANDIDIASIS, FAMILIAL, 6: IL17F
CANDIDIASIS, FAMILIAL, 7: STAT1
CANDIDIASIS, FAMILIAL, 8: TRAF3IP2
CANDIDIASIS, FAMILIAL, 9: IL17RC
CAP MYOPATHY, TPM3-RELATED (disorder): TPM3
CAPILLARY MALFORMATION-ARTERIOVENOUS MALFORMATION (disorder): RASA1, STAMBP
CAPILLARY MALFORMATION-ARTERIOVENOUS MALFORMATION 1: RASA1, CCM2
CAPILLARY MALFORMATION-ARTERIOVENOUS MALFORMATION 2: EPHB4
CAPOS syndrome: ATP1A3, OPA1
